Peritubular Myoid Cells
Homo sapiens, Enrichr library PanglaoDB Augmented 2021

Set type: marker genes of a cell type
Resource: https://panglaodb.se/

Genes (120):
- PODN (podocan)
- CILP (cartilage intermediate layer protein)
- PRRX1 (paired related homeobox 1)
- PARVA (parvin alpha)
- HSPB6 (heat shock protein family B (small) member 6)
- AQP1 (aquaporin 1 (Colton blood group))
- IGFBP5 (insulin like growth factor binding protein 5)
- C1QTNF1 (C1q and TNF related 1)
- CXCL12 (C-X-C motif chemokine ligand 12)
- WNT2B (Wnt family member 2B)
- PTPN21 (protein tyrosine phosphatase non-receptor type 21)
- PMP22 (peripheral myelin protein 22)
- RASD1 (ras related dexamethasone induced 1)
- COL6A1 (collagen type VI alpha 1 chain)
- INTS6 (integrator complex subunit 6)
- PHLDB1 (pleckstrin homology like domain family B member 1)
- ABCA8 (ATP binding cassette subfamily A member 8)
- DPT (dermatopontin)
- OLFML3 (olfactomedin like 3)
- LUM (lumican)
- HSPB8 (heat shock protein family B (small) member 8)
- MRGPRF (MAS related GPR family member F)
- TIMP3 (TIMP metallopeptidase inhibitor 3)
- MGP (matrix Gla protein)
- TPM2 (tropomyosin 2)
- HSPB7 (heat shock protein family B (small) member 7)
- COL15A1 (collagen type XV alpha 1 chain)
- MMP2 (matrix metallopeptidase 2)
- ELN (elastin)
- EPHX1 (epoxide hydrolase 1)
- C7 (complement C7)
- COL1A2 (collagen type I alpha 2 chain)
- MEDAG (mesenteric estrogen dependent adipogenesis)
- RASL12 (RAS like family 12)
- FBLN2 (fibulin 2)
- CRYAB (crystallin alpha B)
- PDGFRA (platelet derived growth factor receptor alpha)
- GSTM3 (glutathione S-transferase mu 3)
- DCN (decorin)
- HSPG2 (heparan sulfate proteoglycan 2)
- COL5A2 (collagen type V alpha 2 chain)
- COL4A2 (collagen type IV alpha 2 chain)
- C1QTNF5 (C1q and TNF related 5)
- MYOCD (myocardin)
- CLEC14A (C-type lectin domain containing 14A)
- EFEMP1 (EGF-like fibulin extracellular matrix protein 1)
- NNMT (nicotinamide N-methyltransferase)
- LAMA2 (laminin subunit alpha 2)
- SOD3 (superoxide dismutase 3)
- COL4A1 (collagen type IV alpha 1 chain)
- BGN (biglycan)
- APOA1 (apolipoprotein A1)
- KCNMB1 (potassium calcium-activated channel subfamily M regulatory beta subunit 1)
- LAMA4 (laminin subunit alpha 4)
- FKBP9 (FKBP prolyl isomerase 9)
- ADGRL4 (adhesion G protein-coupled receptor L4)
- PDGFRB (platelet derived growth factor receptor beta)
- PLPP3 (phospholipid phosphatase 3)
- PAMR1 (peptidase domain containing associated with muscle regeneration 1)
- TAGLN (transgelin)
- OSR2 (odd-skipped related transciption factor 2)
- ADAMTS5 (ADAM metallopeptidase with thrombospondin type 1 motif 5)
- FAM114A1 (family with sequence similarity 114 member A1)
- CPXM2 (carboxypeptidase X, M14 family member 2)
- MATN2 (matrilin 2)
- SVEP1 (sushi, von Willebrand factor type A, EGF and pentraxin domain containing 1)
- LAMB2 (laminin subunit beta 2)
- TMEM98 (transmembrane protein 98)
- SAT2 (spermidine/spermine N1-acetyltransferase family member 2)
- SMOC2 (SPARC related modular calcium binding 2)
- FSTL1 (follistatin like 1)
- COL1A1 (collagen type I alpha 1 chain)
- ASPN (asporin)
- PLSCR4 (phospholipid scramblase 4)
- SH3D19 (SH3 domain containing 19)
- THBS2 (thrombospondin 2)
- MYLK (myosin light chain kinase)
- ANGPTL2 (angiopoietin like 2)
- ADAM33 (ADAM metallopeptidase domain 33)
- C1R (complement C1r)
- TPM4 (tropomyosin 4)
- MFAP4 (microfibril associated protein 4)
- ISLR (immunoglobulin superfamily containing leucine rich repeat)
- FNDC1 (fibronectin type III domain containing 1)
- C1S (complement C1s)
- MYH11 (myosin heavy chain 11)
- POSTN (periostin)
- TMEM47 (transmembrane protein 47)
- CDH11 (cadherin 11)
- ADGRF5 (adhesion G protein-coupled receptor F5)
- HTRA1 (HtrA serine peptidase 1)
- COX7A1 (cytochrome c oxidase subunit 7A1)
- COL14A1 (collagen type XIV alpha 1 chain)
- FMOD (fibromodulin)
- RNASE1 (ribonuclease A family member 1, pancreatic)
- MYL9 (myosin light chain 9)
- FZD4 (frizzled class receptor 4)
- CALD1 (caldesmon 1)
- LMOD1 (leiomodin 1)
- COL6A3 (collagen type VI alpha 3 chain)
- FIBIN (fin bud initiation factor homolog)
- COL3A1 (collagen type III alpha 1 chain)
- SYNPO2 (synaptopodin 2)
- LAMC3 (laminin subunit gamma 3)
- TNS2 (tensin 2)
- MYLIP (myosin regulatory light chain interacting protein)
- UACA (uveal autoantigen with coiled-coil domains and ankyrin repeats)
- EDNRA (endothelin receptor type A)
- TNS1 (tensin 1)
- CYP1B1 (cytochrome P450 family 1 subfamily B member 1)
- FRZB (frizzled related protein)
- RARRES2 (retinoic acid receptor responder 2)
- COL16A1 (collagen type XVI alpha 1 chain)
- MXRA5 (matrix remodeling associated 5)
- TEK (TEK receptor tyrosine kinase)
- DDR2 (discoidin domain receptor tyrosine kinase 2)
- TPM1 (tropomyosin 1)
- ALDH1A3 (aldehyde dehydrogenase 1 family member A3)
- COL12A1 (collagen type XII alpha 1 chain)
- ACTA2 (actin alpha 2, smooth muscle)
